Organism: Drosophila melanogaster
Source: FlyBase phenotype annotations (phenotypic class, or the anatomical structure affected)

Genes whose perturbation gives this phenotype (1):
- mmy (mummy): mmy<IK63> PMID:16368930

Phenotype: pupal exocuticle
The outer layer of the procuticle of the pupa, that forms before the pupal molt. It is composed of chitin and other hardening substances, which gives it a darker pigmentation and denser structure than the endocuticle. This layer is only found in pupa.
Identifier: FBbt:00004973
Parent terms: is a cuticle layer; part of procuticle; part of pupal cuticle
